# TBA (M207)

Organism: Homo sapiens
Source: Blood transcription modules (Li and others, 2014)

Genes (10):
LRP2, SMG6, SLC6A13, SLC2A2, RIMS3, ATP7B, SERPINF2, RAB26, SLC22A2, NPY5R
